TG(18:1(9Z)/20:2n6/22:4(7Z,10Z,13Z,16Z))
Homo sapiens, Harmonizome dataset HMDB Metabolites of Enzymes

Link: http://www.hmdb.ca/metabolites/HMDB50052
Set type: metabolite
Association: protein-metabolite associations by manual literature curation
Measurement: association by literature curation

Genes (34):
CETP CEL APOB APOA1 MOGAT2 MOGAT1 DGAT1 CD36 LIPG PLB1 CPT2 CPT1A SLC27A1 PNLIPRP2 PNPLA3 APOA5 APOE PNPLA4 LIPC MOGAT3 MTTP MGLL LPL LIPF APOC3
DGAT2 APOA4 LIPA CES1 CPT1B P4HB PNLIPRP1 LIPE PNLIP
